# congenital generalized lipodystrophy type 1

Organism: Homo sapiens
Source: Rat Genome Database disease ontology annotations
Evidence codes: IAGP association of genotype and phenotype; ISS sequence or structural similarity

A congenital generalized lipodystrophy that has material basis in an autosomal recessive mutation of AGPAT2 on chromosome 9q34.3.

Genes annotated directly (1):
- AGPAT2 (1-acylglycerol-3-phosphate O-acyltransferase 2): IAGP from ClinVar; IAGP from OMIM; IAGP from ClinVar PMID:11967537; 7 more

Identifier: DOID:0111135
Synonyms: AGPAT2-related Brunzell syndrome; Berardinelli Seip congenital lipodystrophy type 1; BSCL1; CGL1
Parent terms: is a congenital generalized lipodystrophy
